Hdac3
Mus musculus, miEAA, TransmiR Transcription factors precursor

microRNAs (289):
mmu-let-7a-2, mmu-let-7b, mmu-let-7c-2, mmu-let-7g, mmu-mir-100, mmu-mir-101b, mmu-mir-101c, mmu-mir-103-1, mmu-mir-106b, mmu-mir-107, mmu-mir-10a, mmu-mir-12180, mmu-mir-12184, mmu-mir-12185, mmu-mir-12187, mmu-mir-12188, mmu-mir-12191, mmu-mir-12192, mmu-mir-12193, mmu-mir-12196, mmu-mir-12197, mmu-mir-12198, mmu-mir-122, mmu-mir-12201, mmu-mir-12202,
mmu-mir-12205, mmu-mir-125b-1, mmu-mir-126a, mmu-mir-1291, mmu-mir-139, mmu-mir-140, mmu-mir-141, mmu-mir-143, mmu-mir-145a, mmu-mir-146b, mmu-mir-148a, mmu-mir-148b, mmu-mir-1839, mmu-mir-186, mmu-mir-1893, mmu-mir-1902, mmu-mir-1903, mmu-mir-192, mmu-mir-1936, mmu-mir-1938, mmu-mir-194-1, mmu-mir-194-2, mmu-mir-1943, mmu-mir-1945, mmu-mir-1946b,
mmu-mir-1947, mmu-mir-1956, mmu-mir-1958, mmu-mir-195a, mmu-mir-1960, mmu-mir-1968, mmu-mir-1970b, mmu-mir-1981, mmu-mir-1b, mmu-mir-200c, mmu-mir-207, mmu-mir-211, mmu-mir-2137, mmu-mir-2139, mmu-mir-215, mmu-mir-22, mmu-mir-23a, mmu-mir-23b, mmu-mir-24-1, mmu-mir-24-2, mmu-mir-25, mmu-mir-26b, mmu-mir-27a, mmu-mir-27b, mmu-mir-290b,
mmu-mir-292b, mmu-mir-29b-2, mmu-mir-29c, mmu-mir-3057, mmu-mir-3064, mmu-mir-3065, mmu-mir-3066, mmu-mir-3068, mmu-mir-3071, mmu-mir-3073a, mmu-mir-3073b, mmu-mir-3074-2, mmu-mir-3075, mmu-mir-3076, mmu-mir-3077, mmu-mir-3082, mmu-mir-3083b, mmu-mir-3084-1, mmu-mir-3084-2, mmu-mir-3089, mmu-mir-3091, mmu-mir-3092, mmu-mir-3094, mmu-mir-30c-1, mmu-mir-30e,
mmu-mir-3104, mmu-mir-3109, mmu-mir-32, mmu-mir-320, mmu-mir-324, mmu-mir-326, mmu-mir-33, mmu-mir-338, mmu-mir-339, mmu-mir-340, mmu-mir-343, mmu-mir-3473d, mmu-mir-3473e, mmu-mir-3473f, mmu-mir-3473g, mmu-mir-34a, mmu-mir-3535, mmu-mir-3569, mmu-mir-365-2, mmu-mir-3968, mmu-mir-423, mmu-mir-455, mmu-mir-483, mmu-mir-484, mmu-mir-497a,
mmu-mir-499, mmu-mir-505, mmu-mir-5100, mmu-mir-5103, mmu-mir-5104b, mmu-mir-5112, mmu-mir-5113, mmu-mir-5121, mmu-mir-5122, mmu-mir-5123, mmu-mir-5124a, mmu-mir-5125, mmu-mir-5129, mmu-mir-5135, mmu-mir-5136, mmu-mir-5615-1, mmu-mir-5618, mmu-mir-5619, mmu-mir-5620, mmu-mir-5623, mmu-mir-5627, mmu-mir-6236, mmu-mir-6349, mmu-mir-6353, mmu-mir-6371,
mmu-mir-6376, mmu-mir-6387, mmu-mir-6391, mmu-mir-6392, mmu-mir-6394, mmu-mir-6397, mmu-mir-6407, mmu-mir-6415, mmu-mir-6418, mmu-mir-6516, mmu-mir-6538, mmu-mir-6539, mmu-mir-6540, mmu-mir-6541, mmu-mir-6546, mmu-mir-6715, mmu-mir-687, mmu-mir-688, mmu-mir-6900, mmu-mir-6903, mmu-mir-6905, mmu-mir-6907, mmu-mir-6910, mmu-mir-6911, mmu-mir-6913,
mmu-mir-6918, mmu-mir-692-1, mmu-mir-6920, mmu-mir-6921, mmu-mir-6922, mmu-mir-6925, mmu-mir-6926, mmu-mir-6930, mmu-mir-6933, mmu-mir-6935, mmu-mir-6946, mmu-mir-695, mmu-mir-6950, mmu-mir-6952, mmu-mir-6954, mmu-mir-6955, mmu-mir-6965, mmu-mir-6966, mmu-mir-6967-1, mmu-mir-6967-2, mmu-mir-697, mmu-mir-6972, mmu-mir-6975, mmu-mir-6977, mmu-mir-6978,
mmu-mir-6980, mmu-mir-6981, mmu-mir-6984, mmu-mir-6986, mmu-mir-6987, mmu-mir-6993, mmu-mir-6995, mmu-mir-6996, mmu-mir-6997, mmu-mir-6998, mmu-mir-6999, mmu-mir-7001, mmu-mir-7004, mmu-mir-7009, mmu-mir-701, mmu-mir-7013, mmu-mir-7015, mmu-mir-7019, mmu-mir-7020, mmu-mir-7022, mmu-mir-7024, mmu-mir-7031, mmu-mir-7036a, mmu-mir-7036b, mmu-mir-7037,
mmu-mir-7042, mmu-mir-7043, mmu-mir-7046, mmu-mir-7051, mmu-mir-7052, mmu-mir-7054, mmu-mir-7059, mmu-mir-7061, mmu-mir-7065, mmu-mir-7069, mmu-mir-707, mmu-mir-7070, mmu-mir-7072, mmu-mir-7073, mmu-mir-7075, mmu-mir-7077, mmu-mir-7078, mmu-mir-708, mmu-mir-7081, mmu-mir-7082, mmu-mir-7085, mmu-mir-7086, mmu-mir-7089, mmu-mir-709, mmu-mir-7115,
mmu-mir-7116, mmu-mir-719, mmu-mir-7212, mmu-mir-7213, mmu-mir-7219, mmu-mir-7227, mmu-mir-7235, mmu-mir-7237, mmu-mir-7243, mmu-mir-744, mmu-mir-760, mmu-mir-761, mmu-mir-7650, mmu-mir-7653, mmu-mir-7658, mmu-mir-7660, mmu-mir-7661, mmu-mir-7663, mmu-mir-7664, mmu-mir-7669, mmu-mir-7670, mmu-mir-7671, mmu-mir-7672, mmu-mir-7676-2, mmu-mir-7682,
mmu-mir-7684, mmu-mir-7687, mmu-mir-7a-1, mmu-mir-8093, mmu-mir-8094, mmu-mir-8096, mmu-mir-8097, mmu-mir-8098, mmu-mir-8099-1, mmu-mir-8102, mmu-mir-8114, mmu-mir-8115, mmu-mir-872, mmu-mir-93
